# PMC12486367-Supplementary_Data2.pdf-336-ZKSCAN5_ZKSCAN5

Organism: Homo sapiens
Source: Harmonizome dataset Rummagene Transcription Factor Associations 2026
Set type: transcription factor
Association: gene-transcription factor associations from automated text-mining of biomedical literature
Measurement: association by text-mining

Genes (53):
AEBP1 ANGPTL2 ANGPTL4 BACE1 BAMBI BGN BLOC1S3 C4BPA C7 CASK CCN2 CDH5 COL4A1 COL4A2 CRISPLD2 CTSH DEPP1 EEF1G EEF2 ELN EVC2 FAM167B FBLN5 FTL HDHD5
IGFBP6 IGFBP7 ITGB6 KCNJ15 LAMB1 LOX LTBP2 LUM MGP MYH10 NID1 NOP53 PDS5A PFKFB3 PKIG PODN PPP4R4 PRR36 SELENOP SERPINE1 SFRP4 SH2B2 SLC34A2 SPARC THBS1
TIMP1 VWF ZNF350

Study: PMC12486367
